supernumerary asters
Caenorhabditis elegans, WormBase phenotype annotations

Dividing cells exhibit additional arrays of microtubules emanating from a spindle pole that do not connect to kinetochores, compared to control.

Identifier: WBPhenotype:0002387
Parent terms: is a spindle aster variant

Genes whose perturbation gives this phenotype (1):
- spe-44 (Transcription regulator spe-44): (allele) WBPaper00041071
